FOXG1 (forkhead box G1)
Homo sapiens, ChEA3, Enrichr query co-occurrence library

Content: the 300 genes that most often appear with the factor in gene lists submitted for enrichment analysis

Co-occurring genes (298):
SOX11, MEIS2, NR2F1, CACNA1A, LHX2, SOX9, LPAR1, NR2F2, EGR1, BCL11A, ZIC1, BCL11B, NCOA3, POU3F3, NFIB, PXDN, ID4, NR4A2, SOX2, FOS, TBR1, PAX6, ELAVL2, CDH2, BDNF,
MEF2C, EFNB2, CDH11, TCF7L2, GABRB3, CCND2, NFIA, CELF2, DPYSL2, PCDH8, DLX1, RBFOX1, FEZF2, GAP43, POU3F2, JUN, BASP1, DUSP6, GRIA2, ROBO1, LHFPL3, FLRT2, BHLHE40, GJA1, IGFBP3,
EGR2, EMX2, SLIT2, FOXP1, FZD9, DLX2, BHLHE22, PTGS2, ENC1, ID2, MRTFA, CCN2, SOX4, HOOK1, NRXN1, DPYSL3, ZBTB18, DLEC1, CELF4, EPHA4, NFIX, PLPPR3, SATB2, ZEB2, GATA3,
MAP1B, NRN1, DDR2, CADM1, RTN1, SALL1, HHAT, NEUROD1, SYT1, CTNND2, PCDH17, SERPINB8, DCLK1, GLI3, CAMK2N1, NPTX1, ISL1, GPM6A, SGK1, PITX2, EGR3, TINAGL1, RUNX1T1, CXCL12, TAC1,
NRP1, AURKB, PBX1, NCAM1, KIF5C, DLGAP2, KCNMA1, ALCAM, GAD1, THBS1, STMN2, PCDH19, KLF4, SOX5, CHD6, NELL2, CRMP1, TRAF3, MYT1L, PCDH9, EPHA7, GRIN2B, ETV1, ZFHX4, PKN1,
FST, PENK, DDX11, OSER1, PCDH10, RGS4, CDH8, METAP2, PLXNA2, DUSP12, CDH19, RELN, GPM6B, GRIK5, CACNA2D3, WNT5A, SNAP25, UCHL1, INHBA, NEFL, ONECUT2, CADPS2, EDNRB, IGFBP5, ID3,
SFRP1, HEY1, DPP6, NR2E1, PLK2, RGS2, TENM4, NBEA, FZD1, TFAP2A, CA2, CCN1, NR4A3, FOXC1, PCDH7, INSM1, AUTS2, NUAK1, SLC6A1, DDIT4, PRNP, JAG1, RARB, DLX6, MLF2,
NTRK2, MECOM, EBF1, NRCAM, CPLX2, NEFM, VIM, CHST1, SEMA3C, NPTX2, DLX5, FOSL2, CITED2, FBN2, ATP1B1, PLPP3, CDH4, PCDHA@, CACNA2D1, OTX1, VCAN, NPY, NTM, TWIST1, LRIG1,
PLCB1, TUBB2B, FAT4, LRATD1, PTP4A3, CDH13, LPL, GRIA1, RORB, TIMP3, EGFR, TNC, HTRA1, CKB, CLU, MAFB, PXMP2, LMO7, ADAMTS1, SIX3, PRRX1, GNAS, CCK, PTPRZ1, ROBO2,
PDGFRA, NEUROD6, NGEF, MEIS1, NPPC, POU3F1, MAF, SLC6A15, MYCN, CYP1B1, POLR2D, OTX2, CXCL14, LGALSL, PAX3, ANKS1B, SLC1A3, BMP2, ZBTB20, ZBTB16, ANK1, DACH1, GFRA1, MN1, CELSR1,
EPHA5, COL4A2, FABP7, CAMK2B, NPRL3, KCNQ5, TGFB2, SCG2, CNTNAP2, COL4A1, IRS2, DIO2, FHL2, OPCML, DCX, EPAS1, RIMS2, ERBB4, PROX1, ARNT2, SPOCK1, ADGRL2, LMO4, HOOK2, AKR1B1,
EFEMP1, PITX1, ZIC2, SLC1A2, CDH6, WNT7B, GABRA5, IRX3, BCL6, CTTNBP2, FGFR2, ASCL1, CRIM1, SLITRK5, FGFR3, PTN, NAV2, MYC, PRKCB, SEZ6, NNAT, DMRTA2, UBA2
